Organism: Homo sapiens
Source: Harmonizome dataset GeneSigDB Published Gene Signatures
Set type: PubMedID
Association: gene-PubMedID associations by PubMedID of publication reporting gene signature
Measurement: association by data aggregation

Genes (25):
- BRAF (B-Raf proto-oncogene, serine/threonine kinase)
- BSG (basigin (Ok blood group))
- BTG2 (BTG anti-proliferation factor 2)
- CD59 (CD59 molecule (CD59 blood group))
- CDKN1A (cyclin dependent kinase inhibitor 1A)
- CHMP1A (charged multivesicular body protein 1A)
- DYRK4 (dual specificity tyrosine phosphorylation regulated kinase 4)
- EIF2AK2 (eukaryotic translation initiation factor 2 alpha kinase 2)
- FANCG (FA complementation group G)
- FCGR1A (Fc gamma receptor Ia)
- GAS6 (growth arrest specific 6)
- IFI30 (IFI30 lysosomal thiol reductase)
- LGMN (legumain)
- LIG1 (DNA ligase 1)
- MAP2K2 (mitogen-activated protein kinase kinase 2)
- NME4 (NME/NM23 nucleoside diphosphate kinase 4)
- NOMO1 (NODAL modulator 1)
- PCNA (proliferating cell nuclear antigen)
- PTP4A1 (protein tyrosine phosphatase 4A1)
- PTPN6 (protein tyrosine phosphatase non-receptor type 6)
- RPL13A (ribosomal protein L13a)
- RPS6KA1 (ribosomal protein S6 kinase A1)
- S100A4 (S100 calcium binding protein A4)
- TIMP3 (TIMP metallopeptidase inhibitor 3)
- TYMS (thymidylate synthetase)

Set: 15475428-Table4
Study: PMID:15475428
Link: http://genesigdb.org/genesigdb/signaturedetail.jsp?signatureId=15475428-Table4
